Organism: Homo sapiens
Source: Enrichr library PFOCR Pathways 2023
Set type: genes read from a pathway figure of a published paper
Resource: https://pfocr.wikipathways.org/

Genes (26):
SOSTDC1, NKX2-5, BMP6, SMAD7, CAMK4, BMP10, BMP5, BMP3, PITX2, TLX2, JUN, XIAP, TAB1, GREM1, SMAD6, SMAD1, BMP4, BMP7, SMAD4, RUNX2, BMP8B, SMAD5, BMP8A, NOG, FST,
CHRD

Set: PMC6195654 F11
Study: PMC6195654
